Signaling by FGFR3 mutants
Homo sapiens, Harmonizome dataset Reactome Pathways 2014

Set type: pathway

Genes (12):
FGF20, FGF17, FGF1, FGF8, FGF2, FGF4, FGF23, FGF18, FGF16, FGF9, FGF5, FGFR3
